# chronic myelomonocytic leukemia

Organism: Xenopus laevis
Source: Alliance of Genome Resources disease annotations
Evidence codes: IEA electronic annotation

A chronic leukemia characterized by monocytosis, increased monocytes in the bone marrow, variable degrees of dysplasia, but an absence of immature granulocytes in the blood.

Associated genes (9):
- ezh2.S (enhancer of zeste 2 polycomb repressive complex 2 subunit S homeolog): implicated via orthology, IEA based on EZH2 (Hsa)
- tet2.L (tet methylcytosine dioxygenase 2 L homeolog): implicated via orthology, IEA based on TET2 (Hsa)
- csf3r.L (colony stimulating factor 3 receptor L homeolog): implicated via orthology, IEA based on CSF3R (Hsa)
- cdkn2b.L (cyclin-dependent kinase inhibitor 2B L homeolog): implicated via orthology, IEA based on CDKN2B (Hsa)
- ezh2.L (enhancer of zeste 2 polycomb repressive complex 2 subunit L homeolog): implicated via orthology, IEA based on EZH2 (Hsa)
- cdkn2b.S (cyclin-dependent kinase inhibitor 2B S homeolog): implicated via orthology, IEA based on CDKN2B (Hsa)
- tet2.S (tet methylcytosine dioxygenase 2 S homeolog): implicated via orthology, IEA based on TET2 (Hsa)
- asxl1.L (ASXL transcriptional regulator 1 L homeolog): implicated via orthology, IEA based on ASXL1 (Hsa)
- asxl1.S (ASXL transcriptional regulator 1 S homeolog): implicated via orthology, IEA based on ASXL1 (Hsa)

Identifier: DOID:0080188
Synonyms: chronic myelomonocytic leukemias
Parent terms: is a chronic leukemia; is a myelodysplastic/myeloproliferative neoplasm; is a myeloid leukemia
